Set: cd72
Species: Homo sapiens
Database: Harmonizome dataset GeneRIF Biological Term Annotations
Description: CD72 molecule.  (NCBI Entrez Gene Database, 971)
Set type: biological term
Association: gene-biological term associations from literature-supported statements describing functions of genes
Measurement: association by literature curation

Genes (8):
CD22 CD72 FCGR2B IL2 KIT PTPRC SEMA3A SEMA4D
